DQ786243
Homo sapiens, LncTarD

Positively regulated targets (1):
- WNT3A (Wnt family member 3A): Hepatocellular carcinoma, ceRNA(miR-15p-5p), cell proliferation(+);cell invasion(+);prognosis(-); PMID 33760109
